microRNA set: Coronary Restenosis
Species: Homo sapiens
Database: miEAA, HMDD precursor

microRNAs (1):
hsa-mir-146a
